Phenotype: chemical compound accumulation: increased (dGTP)
Species: Saccharomyces cerevisiae S288C
Database: Saccharomyces Genome Database phenotype annotations
Parent terms: is a chemical compound accumulation: increased

Genes whose perturbation gives this phenotype (2):
- CDC48 (AAA family ATPase CDC48): conditional, classical genetics, 1.8-fold increase in dGTP relative to wt PMID:36761826
- SAM2 (methionine adenosyltransferase SAM2): null, homozygous diploid, 1.51‐fold increase in the levels of dGTP relative to wt cells PMID:38961653
